Organism: Canis lupus familiaris
Source: Gene Ontology annotations
Aspect: molecular function
Evidence codes: IEA electronic annotation

Genes annotated directly (2):
- ADARB2 (adenosine deaminase RNA specific B2 (inactive)): enables, IEA
- STAT3 (signal transducer and activator of transcription 3): enables, IEA

GO term: RNA sequestering activity
Binding to a specific RNA molecule to prevent it from interacting with other partners or to inhibit its localization to the area of the cell or complex where it is active.
Identifier: GO:0140610
Parent terms: is a molecular sequestering activity
